Organism: Caenorhabditis elegans
Source: Gene Ontology annotations
Aspect: biological process
Evidence codes: IBA biological aspect of ancestor; IDA direct assay; IEA electronic annotation; ISS sequence or structural similarity

Genes annotated directly (4):
- asm-2: involved in, IDA PMID:9603947; IEA; IBA
- asm-3: involved in, IEA; ISS; IBA
- asm-1: involved in, IDA PMID:9603947; IEA; IBA
- R05D11.9: involved in, IBA; ISS PMID:16517606

GO term: sphingomyelin catabolic process
The chemical reactions and pathways resulting in the breakdown of sphingomyelin, N-acyl-4-sphingenyl-1-O-phosphorylcholine.
Identifier: GO:0006685
Synonyms: sphingomyelin breakdown; sphingomyelin catabolism; sphingomyelin degradation
Parent terms: is a sphingomyelin metabolic process; is a phospholipid catabolic process; is a sphingolipid catabolic process
